protein heterodimerization activity
Schizosaccharomyces pombe, Gene Ontology annotations

Binding to a nonidentical protein to form a heterodimer.

Identifier: GO:0046982
Parent terms: is a protein dimerization activity
Aspect: molecular function
Evidence codes: IEA electronic annotation

Genes annotated directly: enables, IEA (33):
mhf1, spt7, hta2, scm3, hht3, taf6, pht1, taf13, taf9, dpb3, cnp20, taf8, hhf3, trm112, taf11, htb1, spt3, taf12, taf3, php5, hhf1, bur6, php3, cnp1, hta1,
wip1, ncb2, hht1, hht2, taf4, hhf2, mhf2, dpb4
